Organism: Homo sapiens
Source: Enrichr library DisGeNET
Set type: genes associated with a disease
Resource: https://www.disgenet.org

Genes (10):
- CALCA (calcitonin related polypeptide alpha)
- CNMD (chondromodulin)
- CXCR4 (C-X-C motif chemokine receptor 4)
- DBH (dopamine beta-hydroxylase)
- EGFR (epidermal growth factor receptor)
- NTRK1 (neurotrophic receptor tyrosine kinase 1)
- RET (ret proto-oncogene)
- SGSM3 (small G protein signaling modulator 3)
- SOS1 (SOS Ras/Rac guanine nucleotide exchange factor 1)
- STAT3 (signal transducer and activator of transcription 3)

Gene list: Multiple Endocrine Neoplasia Type 2b
